Gene set: MP_SMALL_ENDOLYMPHATIC_DUCT
Species: Mus musculus
Database: MSigDB 2026.2.Mm, Mammalian Phenotype Ontology
Description: reduced size of the small membranous canal which connects with both saccule and utricle of the membranous labyrinth, passes through the aqueduct of vestibule, and terminates in the endolymphatic sac
Exact source: MP:0008066

Members (7):
Dlx5, Efnb2, Eya1, Fgf3, Pax2, Pax3, Six1
